Relations of Homo sapiens PPP1R1B in curated interaction databases, through Pathway Commons

PPP1R1B interacts with ACTBL2 (IntAct/BioGRID) [PMID 28514442]; CDK5 (HPRD) [PMID 10604473]; CSNK2A1 (BioGRID/HPRD) [PMID 2557337]; CSNK2A2 (HPRD) [PMID 2557337]; DLGAP4 (IntAct/BioGRID/HPRD) [PMID 16169070]; KLHL6 (IntAct/BioGRID) [PMID 25416956]; PPP1CA (BioGRID/HPRD) [PMID 9108011, 17683050, 19651774]; PPP1CC (BioGRID) [PMID 17683050]; PRKACA (HPRD) [PMID 10604473]; ROBO2 (IntAct/HPRD) [PMID 16169070]; TFCP2 (IntAct/BioGRID) [PMID 25416956].